MP_LIVER_CYST
Mus musculus, MSigDB 2026.2.Mm, Mammalian Phenotype Ontology

presence of one or more abnormal membranous sacs in any portion of the liver

Exact source: MP:0003327

Members (12):
Smg9, Mitf, Mks1, Vti1b, Pkd1, Cys1, Pkd2, Pkhd1, Rpgrip1l, Xylt2, Morc2a, Ucp2
